Transcription factor: Med12 (mediator complex subunit 12)
Organism: Mus musculus
Source: TFLink, small- and large-scale evidence (part 2 of 4)

Targets, continued:
Ecd, Ece1, Ece2, Ech1, Echdc1, Echdc2, Echdc3, Echs1, Eci1, Eci2, Eci3, Ecm1, Ecpas, Ecrg4, Ecscr, Ecsit, Ect2, Ect2l, Eda, Edar, Edaradd, Edc3, Edc4, Eddm13, Edem1,
Edem2, Edem3, Edf1, Edil3, Edn1, Edn3, Ednra, Ednrb, Edrf1, Eea1, Eed, Eef1a1, Eef1a2, Eef1akmt1, Eef1akmt2, Eef1akmt3, Eef1akmt4, Eef1b2, Eef1d, Eef1e1, Eef1g, Eef2k, Eef2kmt, Eefsec, Eeig1,
Eeig2, Eepd1, Efcab11, Efcab12, Efcab14, Efcab6, Efcab7, Efcab9, Efcc1, Efemp1, Efemp2, Efhb, Efhc1, Efhd2, Efl1, Efna1, Efna2, Efna3, Efna4, Efnb1, Efnb2, Efnb3, Efr3a, Efr3b, Efs,
Eftud2, Egf, Egfem1, Egfl6, Egfl7, Egflam, Egln1, Egln2, Egr1, Egr2, Egr3, Egr4, Ehbp1, Ehbp1l1, Ehd1, Ehd2, Ehd3, Ehd4, Ehf, Ehmt1, Ehmt2, Ei24, Eid1, Eid2, Eid2b,
Eif1, Eif1a, Eif1ad, Eif1ax, Eif1b, Eif2a, Eif2ak1, Eif2ak2, Eif2ak3, Eif2ak4, Eif2b1, Eif2b2, Eif2b3, Eif2b4, Eif2b5, Eif2d, Eif2s1, Eif2s2, Eif2s3x, Eif2s3y, Eif3a, Eif3b, Eif3c, Eif3d, Eif3e,
Eif3f, Eif3g, Eif3h, Eif3i, Eif3j1, Eif3j2, Eif3k, Eif3l, Eif3m, Eif4a1, Eif4a2, Eif4a3, Eif4b, Eif4e, Eif4e1b, Eif4e2, Eif4e3, Eif4ebp1, Eif4ebp2, Eif4enif1, Eif4g1, Eif4g2, Eif4g3, Eif4h, Eif5,
Eif5a, Eif5a2, Eif5b, Eif6, Eipr1, Elac1, Elac2, Elapor1, Elapor2, Elavl1, Elavl2, Elavl3, Elavl4, Elf1, Elf2, Elf3, Elf4, Elf5, Elfn2, Elk1, Elk3, Elk4, Ell, Ell2, Ell3,
Elmo1, Elmo2, Elmo3, Elmod1, Elmod2, Elmod3, Eln, Eloa, Elob, Eloc, Elof1, Elovl1, Elovl2, Elovl3, Elovl4, Elovl5, Elovl6, Elovl7, Elp1, Elp2, Elp3, Elp4, Elp5, Elp6, Emb,
Emc1, Emc10, Emc2, Emc3, Emc4, Emc6, Emc7, Emc8, Emc9, Emd, Eme1, Eme2, Emg1, Emid1, Emilin1, Emilin2, Emilin3, Eml1, Eml2, Eml3, Eml5, Eml6, Emp1, Emp2, Emsy,
Emx1, Emx2, En2, Enah, Enc1, Endod1, Endov, Eng, Engase, Enkd1, Enkur, Eno1, Eno2, Eno3, Eno4, Enoph1, Enox1, Enox2, Enpp1, Enpp2, Enpp3, Enpp4, Enpp5, Ensa, Entpd1,
Entpd5, Entpd6, Entpd7, Entr1, Entrep1, Entrep2, Entrep3, Eny2, Eogt, Eomes, Ep300, Ep400, Epas1, Epb41, Epb41l1, Epb41l2, Epb41l3, Epb41l4a, Epb41l4b, Epb41l5, Epc1, Epc2, Epcam, Epdr1, Epg5,
Epha1, Epha2, Epha3, Epha5, Epha6, Epha7, Ephb1, Ephb2, Ephb3, Ephb4, Ephb6, Ephx2, Ephx3, Ephx4, Epm2a, Epm2aip1, Epn1, Epn3, Epo, Epop, Eprs1, Eps15, Eps15l1, Eps8, Eps8l2,
Eral1, Erap1, Eras, Erbb2, Erbb3, Erbb4, Erbin, Erc1, Erc2, Ercc1, Ercc2, Ercc3, Ercc4, Ercc5, Ercc6, Ercc6l, Ercc6l2, Ercc8, Erfe, Erg28, Ergic1, Ergic2, Ergic3, Erh, Eri1,
Eri2, Eri3, Erich1, Erich2, Erich3, Erich6, Erich6b, Erlec1, Erlin1, Erlin2, Ermap, Ermard, Ermardl1, Ermardl2, Ermp1, Ero1a, Ero1b, Erp29, Erp44, Errfi1, Esam, Esco1, Esco2, Esd, Esf1,
Espl1, Espn, Esr1, Esr2, Esrp1, Esrp2, Esrra, Esrrb, Esrrg, Ess2, Esyt1, Esyt2, Esyt3, Etaa1, Etf1, Etfa, Etfb, Etfbkmt, Etfdh, Etfrf1, Ethe1, Etl4, Etnk1, Etnk2, Etnppl,
Ets1, Ets2, Etv1, Etv3, Etv4, Etv5, Etv6, Eva1a, Eva1b, Eva1c, Evc, Evc2, Evi5, Evi5l, Evpl, Evx2, Ewsr1, Exd1, Exd2, Exo1, Exo5, Exoc1, Exoc2, Exoc3, Exoc3l,
Exoc4, Exoc5, Exoc6b, Exoc7, Exoc8, Exog, Exosc1, Exosc10, Exosc2, Exosc3, Exosc4, Exosc5, Exosc7, Exosc8, Exosc9, Exph5, Ext1, Ext2, Extl1, Extl2, Extl3, Eya1, Eya2, Eya3, Ezh1,
Ezh2, Ezr, F11r, F2r, F2rl1, F2rl3, F3, F5, F8, F8a, F930015N05Rik, Faah, Faap100, Faap20, Faap24, Fabp12, Fabp3, Fabp5, Fabp9, Fadd, Fads1, Fads2, Fads3, Fads6, Faf1,
Faf2, Fah, Fahd1, Fahd2a, Faim, Faim2, Fam107b, Fam110a, Fam110b, Fam110c, Fam114a1, Fam114a2, Fam117b, Fam120a, Fam120b, Fam120c, Fam124a, Fam131a, Fam131c, Fam133b, Fam135a, Fam13a, Fam13b, Fam13c, Fam149a,
Fam149b, Fam151b, Fam161a, Fam161b, Fam162a, Fam163b, Fam167a, Fam167b, Fam168a, Fam168b, Fam169a, Fam169b, Fam171a1, Fam171a2, Fam171b, Fam174a, Fam174b, Fam174c, Fam178b, Fam181a, Fam181b, Fam184a, Fam185a, Fam187b, Fam193a,
Fam193b, Fam199x, Fam204a, Fam20b, Fam20c, Fam216a, Fam217b, Fam219a, Fam219b, Fam220a, Fam221a, Fam221b, Fam222a, Fam222b, Fam227a, Fam227b, Fam228b, Fam229a, Fam229b, Fam234a, Fam234b, Fam237b, Fam241a, Fam241b, Fam32a,
Fam3a, Fam3c, Fam43a, Fam50a, Fam53a, Fam53b, Fam53c, Fam72a, Fam76a, Fam76b, Fam78a, Fam78b, Fam81a, Fam89a, Fam89b, Fam8a1, Fam90a1b, Fam91a1, Fam98a, Fam98b, Fam98c, Fan1, Fanca, Fancb, Fancc,
Fancd2, Fancd2os, Fance, Fancf, Fancg, Fanci, Fancl, Fancm, Fank1, Far1, Farp1, Farp2, Fars2, Farsa, Farsb, Fas, Fasn, Fastk, Fastkd1, Fastkd2, Fastkd3, Fastkd5, Fat1, Fau, Faxc,
Fbf1, Fbh1, Fbl, Fblim1, Fbll1, Fbln1, Fbln2, Fbln5, Fbln7, Fbn1, Fbn2, Fbrsl1, Fbxl12, Fbxl13, Fbxl14, Fbxl15, Fbxl16, Fbxl17, Fbxl18, Fbxl19, Fbxl2, Fbxl20, Fbxl21, Fbxl22, Fbxl3,
Fbxl4, Fbxl5, Fbxl6, Fbxl7, Fbxl8, Fbxl9, Fbxo10, Fbxo11, Fbxo15, Fbxo16, Fbxo17, Fbxo2, Fbxo21, Fbxo22, Fbxo24, Fbxo25, Fbxo27, Fbxo28, Fbxo3, Fbxo30, Fbxo31, Fbxo32, Fbxo33, Fbxo34, Fbxo36,
Fbxo38, Fbxo39, Fbxo4, Fbxo40, Fbxo41, Fbxo42, Fbxo43, Fbxo44, Fbxo45, Fbxo46, Fbxo47, Fbxo48, Fbxo5, Fbxo6, Fbxo7, Fbxo8, Fbxo9, Fbxw11, Fbxw17, Fbxw2, Fbxw4, Fbxw5, Fbxw7, Fbxw8, Fbxw9,
Fcamr, Fcer2a, Fcf1, Fcgbp, Fcho1, Fcho2, Fchsd1, Fchsd2, Fcmr, Fcor, Fcsk, Fdft1, Fdps, Fdx1, Fdx2, Fdxacb1, Fdxr, Fech, Fem1a, Fem1b, Fem1c, Fen1, Fer, Fer1l4, Fermt1,
Fermt2, Fermt3, Ferry3, Fes, Fetub, Fez1, Ffar4, Fga, Fgd1, Fgd2, Fgd4, Fgd5, Fgd6, Fgf1, Fgf10, Fgf11, Fgf13, Fgf15, Fgf16, Fgf17, Fgf18, Fgf2, Fgf22, Fgf3, Fgf4,
Fgf9, Fgfbp1, Fgfr1, Fgfr1op2, Fgfr2, Fgfr3, Fggy, Fgl2, Fh1, Fhad1, Fhdc1, Fhip1b, Fhip2a, Fhip2b, Fhit, Fhl1, Fhl2, Fhl3, Fhl4, Fhod1, Fhod3, Fibcd1, Fibp, Ficd, Fig4,
Figla, Fign, Fignl1, Filip1l, Fimp1, Fip1l1, Fis1, Fitm2, Fiz1, Fkbp10, Fkbp11, Fkbp15, Fkbp1a, Fkbp1b, Fkbp2, Fkbp3, Fkbp4, Fkbp5, Fkbp6, Fkbp7, Fkbp8, Fkbp9, Fkbpl, Fkrp, Fktn,
Flad1, Flcn, Fli1, Flii, Flna, Flnb, Flnc, Flot1, Flot2, Flrt2, Flrt3, Flt1, Flt3l, Flvcr1, Flvcr2, Flywch1, Flywch2, Fmc1, Fmn1, Fmn2, Fmnl1, Fmnl3, Fmr1, Fn1, Fn3k,
Fn3krp, Fnbp1, Fnbp1l, Fnbp4, Fndc1, Fndc11, Fndc3a, Fndc3b, Fndc4, Fndc5, Fnip1, Fnip2, Fnta, Fntb, Focad, Folr1, Folr2, Fos, Fosb, Fosl1, Fosl2, Foxa1, Foxa2, Foxa3, Foxc2,
Foxd1, Foxd2, Foxf1, Foxf2, Foxh1, Foxi2, Foxi3, Foxj1, Foxj2, Foxj3, Foxk1, Foxk2, Foxl2, Foxl3, Foxm1, Foxn2, Foxn3, Foxn4, Foxo1, Foxo3, Foxo4, Foxo6, Foxp1, Foxp2, Foxp4,
Foxq1, Foxr1, Foxr2, Foxred1, Foxred2, Foxs1, Fpgs, Fpgt, Fra10ac1, Fras1, Frat1, Frat2, Frem1, Frem3, Frg1, Frg2f1, Frmd3, Frmd4a, Frmd4b, Frmd5, Frmd6, Frmd8, Frmpd1, Frmpd4, Frrs1l,
Frs2, Frs3, Fry, Fryl, Frzb, Fscn1, Fsd1, Fsd1l, Fsip1, Fst, Fstl1, Fstl3, Fstl4, Fstl5, Fth1, Ftl1, Fto, Ftsj1, Ftsj3, Fubp1, Fubp3, Fuca1, Fuca2, Fundc1, Fundc2,
Fuom, Furin, Fus, Fut1, Fut10, Fut4, Fut8, Fut9, Fuz, Fv1, Fxn, Fxr1, Fxr2, Fxyd4, Fxyd6, Fxyd7, Fyb2, Fyco1, Fyn, Fyttd1, Fzd1, Fzd10, Fzd2, Fzd3, Fzd4,
Fzd5, Fzd6, Fzd7, Fzd8, Fzd9, Fzr1, G0s2, G2e3, G3bp1, G3bp2, G430095P16Rik, G6pc3, G6pdx, Gaa, Gab1, Gab2, Gabarap, Gabarapl1, Gabarapl2, Gabbr1, Gabbr2, Gabpa, Gabpb1, Gabpb2, Gabra1,
Gabra2, Gabra4, Gabra5, Gabrb1, Gabrb2, Gabrb3, Gabrd, Gabre, Gabrq, Gad1, Gad2, Gadd45a, Gadd45b, Gadd45g, Gadd45gip1, Gak, Gal3st1, Gal3st4, Galc, Gale, Galk1, Galk2, Galns, Galnt1, Galnt10,
Galnt11, Galnt12, Galnt13, Galnt14, Galnt15, Galnt16, Galnt17, Galnt18, Galnt2, Galnt3, Galnt4, Galnt6, Galnt7, Galnt9, Galr2, Galr3, Galt, Gamt, Gan, Ganab, Ganc, Gap43, Gapdh, Gapvd1, Gar1,
Garem1, Garem2, Garin1a, Garin5a, Garnl3, Garre1, Gars1, Gart, Gas1, Gas2, Gas2l1, Gas2l3, Gas7, Gask1a, Gask1b, Gata2, Gata3, Gata3un, Gata5, Gata6, Gatad1, Gatad2a, Gatad2b, Gatb, Gatc,
Gatd1, Gatd3a, Gatm, Gba1, Gba2, Gbe1, Gbf1, Gbp2, Gbp4, Gbp8, Gbp9, Gbx2, Gca, Gcat, Gcc1, Gcc2, Gcdh, Gcfc2, Gch1, Gchfr, Gclm, Gcn1, Gcnt1, Gcnt2, Gcnt4,
Gcnt7, Gcsh, Gda, Gdap1, Gdap2, Gde1, Gdf10, Gdf11, Gdf15, Gdf3, Gdf6, Gdf7, Gdf9, Gdi1, Gdi2, Gdnf, Gdpd1, Gdpd4, Gdpd5, Gdpgp1, Gem, Gemin2, Gemin4, Gemin5, Gemin6,
Gemin7, Gemin8, Gen1, Get1, Get3, Get4, Gfap, Gfer, Gfi1b, Gfm1, Gfm2, Gfod1, Gfod2, Gfpt1, Gfpt2, Gfra1, Gfra2, Gfra4, Gfus, Gga1, Gga2, Gga3, Ggact, Ggct, Ggcx,
Ggh, Ggn, Ggnbp1, Ggnbp2, Ggps1, Ggt1, Ggt6, Ggt7, Ggta1, Ghdc, Ghitm, Ghr, Ghsr, Gid4, Gid8, Gigyf1, Gigyf2, Gimap9, Gin1, Ginm1, Gins1, Gins2, Gins3, Gins4, Gipc1,
Gipc2, Git1, Git2, Gja1, Gja4, Gjb1, Gjb2, Gjb3, Gjb6, Gjc1, Gjd2, Gjd3, Gk, Gk5, Gkap1, Gla, Glb1, Glb1l, Glb1l2, Glcci1, Glce, Gldc, Gldn, Gle1, Glg1,
Gli1, Gli2, Gli3, Glipr1l1, Glipr2, Glis1, Glis2, Glis3, Glmn, Glmp, Glod4, Glp1r, Glra1, Glra2, Glra3, Glrb, Glrx, Glrx2, Glrx3, Glrx5, Gls, Gls2, Glt1d1, Glt28d2, Glt8d1,
Glt8d2, Gltp, Gltpd2, Glud1, Glul, Glyr1, Gm10190, Gm10203, Gm10295, Gm10300, Gm10308, Gm10337, Gm10382, Gm10406, Gm10447, Gm10549, Gm10643, Gm10644, Gm10645, Gm10699, Gm10715, Gm10717, Gm10718, Gm10719, Gm10720,
Gm10722, Gm10754, Gm10762, Gm10775, Gm10778, Gm10782, Gm10801, Gm10837, Gm10840, Gm10941, Gm10964, Gm11042, Gm11116, Gm11168, Gm11175, Gm1123, Gm11444, Gm11627, Gm11992, Gm12185, Gm12258, Gm12830, Gm13274, Gm13283, Gm13889,
Gm14325, Gm14393, Gm14401, Gm14418, Gm14443, Gm15217, Gm15446, Gm16181, Gm16253, Gm17349, Gm17374, Gm17535, Gm19426, Gm20390, Gm20422, Gm20431, Gm20441, Gm20449, Gm20458, Gm20479, Gm20503, Gm20517, Gm20518, Gm20521, Gm20532,
Gm20547, Gm20604, Gm20661, Gm20662, Gm20695, Gm20696, Gm20708, Gm20715, Gm20721, Gm20834, Gm21028, Gm21411, Gm21738, Gm21863, Gm21969, Gm21974, Gm21981, Gm21985, Gm21992, Gm2237, Gm2381, Gm266, Gm26620, Gm26920, Gm26938,
Gm26965, Gm27021, Gm27029, Gm28036, Gm28038, Gm28041, Gm28042, Gm28043, Gm28044, Gm28047, Gm28051, Gm28230, Gm28308, Gm28539, Gm28557, Gm28778, Gm29394, Gm29427, Gm29609, Gm29666, Gm2974, Gm2a, Gm3086, Gm3164, Gm3248,
Gm3336, Gm3411, Gm3558, Gm3604, Gm3625, Gm3667, Gm37240, Gm37389, Gm3739, Gm37988, Gm42669, Gm42688, Gm42791, Gm42878, Gm42957, Gm43552, Gm43720, Gm43738, Gm44503, Gm4491, Gm49342, Gm49486, Gm49948, Gm5089, Gm5113,
Gm5134, Gm5148, Gm527, Gm5444, Gm5447, Gm5464, Gm5468, Gm5475, Gm5617, Gm6034, Gm6658, Gm6871, Gm6899, Gm7008, Gm8108, Gm8113, Gm867, Gm973, Gm9776, Gm9837, Gm9903, Gm9922, Gm9925, Gm9936, Gm9945,
Gm9949, Gm9955, Gm9958, Gm9978, Gmcl1, Gmds, Gmeb1, Gmeb2, Gmfb, Gmfg, Gmip, Gmnn, Gmppa, Gmppb, Gmpr2, Gna11, Gna12, Gna13, Gna14, Gna15, Gnai1, Gnai2, Gnai3, Gnal, Gnao1,
Gnaq, Gnas, Gnaz, Gnb1, Gnb1l, Gnb2, Gnb3, Gnb4, Gne, Gng10, Gng11, Gng12, Gng13, Gng2, Gng3, Gng5, Gng7, Gng8, Gngt2, Gnl1, Gnl2, Gnl3, Gnl3l, Gnmt, Gnpat,
Gnpda1, Gnpda2, Gnpnat1, Gnptab, Gnptg, Gns, Golga1, Golga2, Golga3, Golga4, Golga5, Golga7, Golgb1, Golim4, Golm1, Golm2, Golph3, Golph3l, Golt1a, Golt1b, Gon4l, Gon7, Gopc, Gorab, Gorasp1,
Gorasp2, Gosr1, Gosr2, Got1, Got2, Gp1bb, Gp5, Gpaa1, Gpalpp1, Gpam, Gpank1, Gpat2, Gpat3, Gpat4, Gpatch1, Gpatch11, Gpatch2, Gpatch2l, Gpatch3, Gpatch4, Gpatch8, Gpbp1, Gpbp1l1, Gpc1, Gpc2,
Gpc3, Gpc4, Gpc5, Gpc6, Gpcpd1, Gpd1l, Gpd2, Gpha2, Gphn, Gphr, Gpi1, Gpkow, Gpld1, Gpm6b, Gpn1, Gpn2, Gpn3, Gpr107, Gpr108, Gpr12, Gpr135, Gpr137, Gpr137c, Gpr139, Gpr143,
Gpr146, Gpr149, Gpr153, Gpr155, Gpr156, Gpr158, Gpr160, Gpr162, Gpr173, Gpr176, Gpr180, Gpr19, Gpr20, Gpr21, Gpr27, Gpr3, Gpr39, Gpr4, Gpr45, Gpr55, Gpr63, Gpr68, Gpr75, Gpr83, Gpr85,
Gprasp1, Gprasp3, Gprc5a, Gprc5b, Gprc5c, Gprin1, Gprin2, Gprin3, Gps1, Gps2, Gpsm1, Gpsm2, Gpt2, Gpx1, Gpx3, Gpx4, Gpx7, Gpx8, Gramd1a, Gramd1b, Gramd2a, Gramd2b, Gramd4, Grb10, Grb14,
Grb2, Grb7, Grcc10, Greb1, Greb1l, Grem1, Grhl1, Grhl2, Grhl3, Grhpr, Gria1, Gria2, Gria3, Gria4, Grid1, Grid2, Grid2ip, Grik2, Grik3, Grik4, Grik5, Grin1, Grin2a, Grin2b, Grin2c,
Grin3a, Grin3b, Grip1, Grip2, Gripap1, Grk2, Grk3, Grk4, Grk5, Grk6, Grm1, Grm2, Grm3, Grm6, Grm7, Grm8, Grn, Grpel1, Grpel2, Grsf1, Grtp1, Grwd1, Gsap, Gsdmd, Gse1,
Gsg1l, Gsk3a, Gsk3b, Gskip, Gsn, Gspt1, Gspt2, Gss, Gsta4, Gstcd, Gstk1, Gstm1, Gstm4, Gstm5, Gstm6, Gstm7, Gsto1, Gsto2, Gstp1, Gstp2, Gstp3, Gstt1, Gstt2, Gstt3, Gstz1,
Gsx1, Gtf2a1, Gtf2a1l, Gtf2a2, Gtf2b, Gtf2e1, Gtf2e2, Gtf2f1, Gtf2f2, Gtf2h1, Gtf2h2, Gtf2h3, Gtf2h4, Gtf2h5, Gtf2i, Gtf2ird1, Gtf2ird2, Gtf3a, Gtf3c1, Gtf3c2, Gtf3c3, Gtf3c4, Gtf3c5, Gtf3c6, Gtpbp1,
Gtpbp10, Gtpbp2, Gtpbp3, Gtpbp4, Gtpbp6, Gtpbp8, Gtse1, Gtsf1, Guca1b, Gucd1, Gucy1a2, Gucy1b1, Guf1, Guk1, Gulo, Gulp1, Gusb, Gxylt1, Gxylt2, Gyg1, Gypa, Gypc, Gys1, Gzf1, Gzmk,
H13, H1f0, H1f1, H1f10, H1f2, H1f3, H1f4, H1f5, H1f6, H2-Aa, H2-K1, H2-M3, H2-M5, H2-Q1, H2-Q10, H2-Q4, H2-Q6, H2-Q7, H2-T13, H2-T22, H2-T23, H2-T24, H2-T5, H2ac1, H2ac10,
H2ac11, H2ac12, H2ac13, H2ac15, H2ac18, H2ac20, H2ac21, H2ac22, H2ac23, H2ac25, H2ac4, H2ac6, H2ac7, H2ac8, H2aj, H2ax, H2az1, H2az2, H2bc1, H2bc12, H2bc14, H2bc18, H2bc21, H2bc22, H2bc27,
H2bc3, H2bc4, H2bc7, H2bc9, H3-3a, H3c1, H3c2, H4c1, H60b, H6pd, Habp4, Hacd1, Hacd2, Hacd4, Hace1, Hacl1, Hacl2, Hadh, Hadha, Hadhb, Hagh, Haghl, Hamp, Hand1, Hap1,
Hapln2, Hapln3, Hapln4, Harbi1, Hars1, Hars2, Has3, Haspin, Hat1, Haus1, Haus2, Haus3, Haus4, Haus5, Haus6, Haus7, Haus8, Hax1, Hbegf, Hbp1, Hbq1a, Hbq1b, Hbs1l, Hccs, Hcfc1,
Hcfc1r1, Hcfc2, Hck, Hcn1, Hcn3, Hcn4, Hcrtr1, Hcrtr2, Hdac1, Hdac10, Hdac11, Hdac4, Hdac5, Hdac6, Hdac7, Hdac8, Hdac9, Hdc, Hddc2, Hddc3, Hdgf, Hdgfl2, Hdgfl3, Hdhd2, Hdhd3,
Hdhd5, Hdlbp, Hdx, Heatr1, Heatr3, Heatr5a, Heatr5b, Heatr6, Hebp1, Hebp2, Heca, Hectd1, Hectd2, Hectd3, Hectd4, Hecw2, Heg1, Helb, Hells, Helq, Helz, Hemk1, Hemk2, Henmt1, Hepacam,
Hepacam2, Herc1, Herc2, Herc3, Herc4, Herc6, Herpud1, Herpud2, Hes1, Hes2, Hes5, Hes6, Hexa, Hexb, Hexd, Hexim1, Hexim2, Hey2, Heyl, Hfe, Hfm1, Hgfac, Hgh1, Hgs, Hgsnat,
Hhat, Hhatl, Hhex, Hhip, Hhipl1, Hibadh, Hibch, Hic1, Hic2, Hid1, Hif1a, Hif1an, Hif3a, Higd1a, Higd1b, Higd2a, Hikeshi, Hilpda, Hinfp, Hint1, Hint2, Hint3, Hip1, Hipk1, Hipk2,
Hipk3, Hira, Hirip3, Hist1h2ap, Hivep1, Hivep2, Hivep3, Hjurp, Hk1, Hk2, Hlcs, Hlf, Hltf, Hlx, Hmbox1, Hmbs, Hmces, Hmcn1, Hmcn2, Hmg20a, Hmg20b, Hmga1, Hmga2, Hmgb1, Hmgb2,
Hmgb3, Hmgcl, Hmgcll1, Hmgcr, Hmgcs1, Hmgn1, Hmgn2, Hmgn3, Hmgn5, Hmgxb3, Hmgxb4, Hmmr, Hmox1, Hmox2, Hmx1, Hmx2, Hmx3, Hnf1a, Hnrnpa0, Hnrnpa1, Hnrnpa2b1, Hnrnpa3, Hnrnpab, Hnrnpc, Hnrnpd,
Hnrnpdl, Hnrnpf, Hnrnph1, Hnrnph2, Hnrnph3, Hnrnpk, Hnrnpl, Hnrnpll, Hnrnpm, Hnrnpr, Hnrnpu, Hnrnpul1, Hnrnpul2, Hoga1, Homer1, Homer2, Homer3, Homez, Hook1, Hook2, Hook3, Hopx, Hormad1, Hormad2, Hoxa1,
Hoxa11, Hoxa2, Hoxa3, Hoxa4, Hoxa5, Hoxa7, Hoxa9, Hoxb1, Hoxb13, Hoxb2, Hoxb3, Hoxb5, Hoxb6, Hoxb7, Hoxb9, Hoxc10, Hoxc11, Hoxc13, Hoxc5, Hoxc6, Hoxc8, Hoxc9, Hoxd1, Hoxd10, Hoxd13,
Hoxd3, Hoxd4, Hoxd8, Hoxd9, Hp1bp3, Hpca, Hpcal1, Hpcal4, Hpdl, Hpf1, Hpgd, Hpn, Hprt1, Hps1, Hps3, Hps4, Hps5, Hps6, Hpse, Hr, Hras, Hrh1, Hrh2, Hrh3, Hrk,
Hrob, Hs1bp3, Hs2st1, Hs3st1, Hs3st2, Hs3st5, Hs3st6, Hs6st1, Hs6st2, Hs6st3, Hsbp1, Hscb, Hsd11b1, Hsd11b2, Hsd17b10, Hsd17b11, Hsd17b12, Hsd17b14, Hsd17b4, Hsd17b7, Hsd17b8, Hsd3b7, Hsdl1, Hsdl2, Hsf1,
Hsf2, Hsf2bp, Hsf4, Hsf5, Hsh2d, Hsp90aa1, Hsp90ab1, Hsp90b1, Hspa12a, Hspa12b, Hspa13, Hspa14, Hspa1a, Hspa1b, Hspa1l, Hspa2, Hspa4, Hspa4l, Hspa5, Hspa8, Hspa9, Hspb1, Hspb2, Hspb3, Hspb6,
Hspb7, Hspb8, Hspb9, Hspbap1, Hspbp1, Hspd1, Hspe1, Hspg2, Hsph1, Htatip2, Htatsf1, Htr1a, Htr1b, Htr1d, Htr3b, Htr5a, Htr6, Htr7, Htra1, Htra2, Htra3, Htra4, Hunk, Hus1, Hus1b,
Huwe1, Hvcn1, Hyal1, Hyal2, Hyal3, Hycc1, Hycc2, Hydin, Hyi, Hykk, Hyls1, Hyou1, Hypk, Iah1, Iars1, Iars2, Iba57, Ibtk, Ica1, Icam1, Icam4, Icam5, Ice1, Ice2, Icmt,
Icosl, Id1, Id2, Id3, Id4, Idh1, Idh2, Idh3a, Idh3b, Idh3g, Idi1, Idnk, Ido1, Ido2, Ids, Idua, Ier2, Ier3, Ier3ip1, Ier5, Ier5l, Iffo1, Iffo2, Ifi30, Ifi35,
Ifi44l, Ifit2, Ifitm1, Ifitm10, Ifitm2, Ifitm5, Ifitm7, Ifnar1, Ifnar2, Ifngr1, Ifngr2, Ifnlr1, Ifnz, Ifrd1, Ifrd2, Ift122, Ift140, Ift172, Ift20, Ift22, Ift25, Ift38, Ift46, Ift52, Ift54,
Ift56, Ift57, Ift70a1, Ift70a2, Ift70b, Ift74, Ift80, Ift81, Ift88, Iftap, Igbp1, Igdcc3, Igdcc4, Igf1, Igf1r, Igf2, Igf2bp1, Igf2bp2, Igf2bp3, Igf2r, Igfals, Igfbp2, Igfbp3, Igfbp4, Igfbpl1,
Igfn1, Ighmbp2, Ighv1-67, Ighv14-4, Ighv6-5, Igkv8-28, Iglon5, Igsf1, Igsf10, Igsf11, Igsf3, Igsf5, Igsf8, Igsf9, Igsf9b, Igtp, Ik, Ikbip, Ikbkb, Ikbkg, Ikzf2, Ikzf3, Ikzf4, Ikzf5, Il10ra,
Il10rb, Il11, Il11ra1, Il12a, Il12b, Il17d, Il17ra, Il17rb, Il17rc, Il17rd, Il1r1, Il1r2, Il1rap, Il1rapl1, Il1rapl2, Il20ra, Il20rb, Il22ra1, Il27ra, Il33, Il34, Il3ra, Il4, Il4i1, Il4ra,
Il6, Il6ra, Il6st, Il7, Ildr1, Ildr2, Ilf2, Ilf3, Ilk, Ilkap, Ilrun, Immp1l, Immp2l, Immt, Imp3, Imp4, Impa1, Impa2, Impact, Impdh1, Impdh2, Inafm1, Inafm2, Inava, Inca1,
Incenp, Inf2, Ing1, Ing2, Ing3, Ing4, Ing5, Inha, Inhca, Inip, Inka1, Inka2, Ino80, Ino80b, Ino80c, Ino80d, Ino80e, Inpp1, Inpp4a, Inpp4b, Inpp5a, Inpp5b, Inpp5d, Inpp5e, Inpp5f,
Inpp5k, Inppl1, Insc, Insig1, Insig2, Insl6, Insm1, Insr, Insyn1, Insyn2a, Insyn2b, Ints1, Ints10, Ints11, Ints12, Ints13, Ints14, Ints2, Ints3, Ints4, Ints5, Ints6, Ints6l, Ints7, Ints8,
Ints9, Intu, Invs, Ip6k1, Ip6k2, Ipmk, Ipo11, Ipo13, Ipo4, Ipo5, Ipo7, Ipo8, Ipo9, Ipp, Ippk, Iqank1, Iqcb1, Iqcc, Iqce, Iqcg, Iqch, Iqck, Iqgap1, Iqgap2, Iqgap3,
Iqsec1, Iqsec2, Irag1, Irag2, Irak1, Irak1bp1, Irak2, Irak3, Irak4, Ireb2, Irf1, Irf2, Irf2bp1, Irf2bp2, Irf2bpl, Irf3, Irf4, Irf5, Irf6, Irf7, Irf8, Irf9, Irgm1, Irgm2, Irgq,
Irs1, Irs2, Irs3, Irs4, Irx1, Irx2, Irx3, Irx4, Irx5, Irx6, Isca1, Isca2, Iscu, Isg20, Isg20l2, Isl1, Isl2, Islr2, Ism1, Ism2, Isoc1, Isoc2a, Isoc2b, Ist1, Isy1,
Isyna1, Itch, Itfg1, Itfg2, Itga1, Itga10, Itga11, Itga2, Itga2b, Itga3, Itga4, Itga5, Itga6, Itga7, Itga8, Itga9, Itgal, Itgav, Itgb1, Itgb1bp1, Itgb1bp2, Itgb3, Itgb3bp, Itgb4, Itgb5,
Itgb7, Itgb8, Itgbl1, Itih5, Itln1, Itm2b, Itm2c, Itpa, Itpk1, Itpka, Itpkc, Itpr1, Itpr2, Itpr3, Itprip, Itpripl1, Itpripl2, Itsn1, Itsn2, Ivd, Ivns1abp, Iws1, Iyd, Izumo1, Izumo2,
Izumo4, Jade1, Jade2, Jade3, Jag1, Jag2, Jagn1, Jak1, Jak2, Jak3, Jakmip1, Jakmip2, Jam2, Jam3, Jarid2, Jazf1, Jdp2, Jhy, Jkamp, Jmjd1c, Jmjd4, Jmjd6, Jmjd7, Jmjd8, Jmy,
Josd1, Josd2, Jph1, Jph3, Jph4, Jpt1, Jpt2, Jrk, Jtb, Jun, Junb, Jup, Kalrn, Kank1, Kank2, Kank3, Kank4, Kansl1, Kansl1l, Kansl2, Kansl3, Kantr, Kars1, Kash5, Kat14,
Kat2a, Kat2b, Kat5, Kat6a, Kat6b, Kat7, Kat8, Katna1, Katnal1, Katnal2, Katnb1, Katnbl1, Katnip, Kazald1, Kazn, Kbtbd11, Kbtbd12, Kbtbd13, Kbtbd2, Kbtbd3, Kbtbd4, Kbtbd6, Kbtbd7, Kbtbd8, Kcmf1,
Kcna1, Kcna3, Kcna4, Kcna6, Kcna7, Kcnab1, Kcnab2, Kcnab3, Kcnb1, Kcnb2, Kcnc1, Kcnc2, Kcnc4, Kcnd1, Kcnd2, Kcnd3, Kcne3, Kcng2, Kcng3, Kcnh1, Kcnh2, Kcnh3, Kcnh4, Kcnh5, Kcnh6,
Kcnh7, Kcnip1, Kcnip2, Kcnip3, Kcnip4, Kcnj10, Kcnj11, Kcnj12, Kcnj2, Kcnj3, Kcnj4, Kcnj5, Kcnj6, Kcnj8, Kcnk10, Kcnk12, Kcnk13, Kcnk15, Kcnk2, Kcnk3, Kcnk5, Kcnk6, Kcnk9, Kcnma1, Kcnmb4,
Kcnn2, Kcnq1, Kcnq2, Kcnq3, Kcnq4, Kcnq5, Kcns1, Kcns3, Kcnt1, Kcnt2, Kcp, Kctd1, Kctd10, Kctd11, Kctd12, Kctd13, Kctd14, Kctd15, Kctd17, Kctd18, Kctd19, Kctd2, Kctd20, Kctd21, Kctd3,
Kctd4, Kctd5, Kctd6, Kctd7, Kctd9, Kdelr1, Kdelr2, Kdelr3, Kdf1, Kdg4, Kdm1a, Kdm1b, Kdm2b, Kdm3a, Kdm3b, Kdm4a, Kdm4b, Kdm4c, Kdm4d, Kdm5a, Kdm5b, Kdm5c, Kdm6a, Kdm6b, Kdm7a,
Kdm8, Kdr, Kdsr, Keap1, Khdc4, Khdrbs1, Khdrbs2, Khdrbs3, Khk, Khnyn, Khsrp, Kiaa0100, Kiaa0895, Kiaa1522, Kidins220, Kif11, Kif12, Kif13a, Kif13b, Kif14, Kif15, Kif16b, Kif17, Kif18a, Kif18b,
Kif1a, Kif1b, Kif1c, Kif20a, Kif20b, Kif21a, Kif21b, Kif22, Kif23, Kif24, Kif26a, Kif26b, Kif2a, Kif2c, Kif3a, Kif3b, Kif3c, Kif5a, Kif5b, Kif5c, Kif6, Kif7, Kif9, Kifap3, Kifbp,
Kifc1, Kifc2, Kifc3, Kifc5b, Kin, Kirrel1, Kirrel2, Kirrel3, Kiss1r, Kit, Kitl, Kiz, Kl, Klc1, Klc2, Klc3, Klc4, Klf10, Klf11, Klf13, Klf15, Klf16, Klf17, Klf2, Klf3,
Klf4, Klf5, Klf7, Klf8, Klf9, Klhdc1, Klhdc10, Klhdc2, Klhdc3, Klhdc4, Klhdc8b, Klhdc9, Klhl10, Klhl11, Klhl12, Klhl13, Klhl15, Klhl17, Klhl18, Klhl2, Klhl20, Klhl21, Klhl22, Klhl24, Klhl25,
Klhl26, Klhl28, Klhl29, Klhl3, Klhl32, Klhl34, Klhl35, Klhl36, Klhl5, Klhl7, Klhl9, Klk1, Klk8, Kmt2a, Kmt2b, Kmt2d, Kmt2e, Kmt5a, Kmt5b, Kmt5c, Knl1, Knop1, Knstrn, Kntc1, Kpna1,
Kpna2, Kpna3, Kpna4, Kpna6, Kpna7, Kpnb1, Kptn, Krabd3, Kras, Krcc1, Kremen1, Kri1, Krit1, Krr1, Krt18, Krt222, Krt24, Krt42, Krt7, Krt8, Krt86, Krtap10-31, Krtap2-22, Krtap31-3, Krtcap2,
Krtcap3, Ksr1, Ksr2, Ktn1, Kxd1, Kyat1, Kyat3, Kynu, L1td1, L2hgdh, L3hypdh, L3mbtl2, L3mbtl3, L3mbtl4, Lacc1, Lactb, Lactb2, Lad1, Lag3, Lama1, Lama3, Lama5, Lamb1, Lamb2, Lamb3,
Lamc1, Lamc2, Lamc3, Lamp1, Lamp2, Lamp5, Lamtor1, Lamtor2, Lamtor3, Lamtor4, Lamtor5, Lancl1, Lancl2, Lap3, Laptm4a, Laptm4b, Laptm5, Large1, Large2, Larp1, Larp1b, Larp4, Larp4b, Larp6, Larp7,
Lars1, Lars2, Las1l, Lasp1, Lat, Lats1, Lats2, Layn, Lbh, Lbhd1, Lbr, Lbx1, Lca5, Lca5l, Lck, Lclat1, Lcmt1, Lcmt2, Lcn12, Lcor, Lcorl, Lcp1, Lcp2, Lct, Lctl,
Ldaf1, Ldah, Ldb1, Ldb3, Ldha, Ldhb, Ldhd, Ldlr, Ldlrad2, Ldlrad3, Ldlrad4, Ldlrap1, Leap2, Lef1, Lefty1, Lefty2, Lekr1, Lemd1, Lemd2, Lemd3, Leng8, Leo1, Lepr, Leprot, Leprotl1,
Letm1, Letm2, Letmd1, Lfng, Lgals12, Lgals3, Lgals8, Lgalsl, Lgi2, Lgi3, Lgi4, Lgmn, Lgr4, Lgr5, Lgr6, Lhb, Lhcgr, Lhfpl2, Lhfpl5, Lhfpl6, Lhfpl7, Lhpp, Lhx1, Lhx2, Lhx3,
Lhx4, Lhx5, Lhx6, Lhx9, Lias, Liat1, Lif, Lifr, Lig1, Lig3, Lig4, Lima1, Limch1, Limd1, Limd2, Limk1, Limk2, Lims1, Lims2, Lin28a, Lin37, Lin52, Lin54, Lin7b, Lin7c,
Lin9, Lingo1, Lingo2, Lingo3, Lins1, Lipe, Liph, Lipo3, Lipt1, Lipt2, Litaf, Litafd, Lix1, Llgl1, Llgl2, Llph, Lman1, Lman2, Lman2l, Lmbr1, Lmbr1l, Lmbrd1, Lmbrd2, Lmcd1, Lmf1,
Lmf2, Lmln, Lmna, Lmnb1, Lmnb2, Lmntd2, Lmo1, Lmo2, Lmo4, Lmo7, Lmod3, Lmtk2, Lmtk3, Lmx1a, Lnpep, Lnpk, Lnx2, Lonp1, Lonp2, Lonrf1, Lonrf2, Lonrf3, Loxl1, Loxl3, Lpar1,
Lpar2, Lpar3, Lpar5, Lpar6, Lpcat1, Lpcat3, Lpcat4, Lpgat1, Lpin1, Lpin2, Lpin3, Lpp, Lrba, Lrch1, Lrch3, Lrch4, Lrfn1, Lrfn2, Lrfn3, Lrfn4, Lrfn5, Lrguk, Lrif1, Lrig1, Lrig2,
Lrig3, Lrmda, Lrp1, Lrp10, Lrp11, Lrp12, Lrp2, Lrp2bp, Lrp3, Lrp4, Lrp5, Lrp6, Lrp8, Lrpap1, Lrpprc, Lrr1, Lrrc1, Lrrc10b, Lrrc14, Lrrc15, Lrrc18, Lrrc2, Lrrc20, Lrrc23, Lrrc24,
Lrrc27, Lrrc28, Lrrc3, Lrrc31, Lrrc34, Lrrc36, Lrrc38, Lrrc3b, Lrrc3c, Lrrc4, Lrrc40, Lrrc41, Lrrc42, Lrrc45, Lrrc46, Lrrc47, Lrrc49, Lrrc4b, Lrrc4c, Lrrc51, Lrrc52, Lrrc56, Lrrc57, Lrrc58, Lrrc59,
Lrrc61, Lrrc63, Lrrc7, Lrrc71, Lrrc73, Lrrc74b, Lrrc75a, Lrrc78, Lrrc8a, Lrrc8b, Lrrc8c, Lrrc8d, Lrrc9, Lrrcc1, Lrrd1, Lrrfip1, Lrrfip2, Lrriq1, Lrriq3, Lrriq4, Lrrk1, Lrrk2, Lrrn1, Lrrn2, Lrrn4,
Lrrn4cl, Lrrtm3, Lrsam1, Lrwd1, Lsamp, Lsg1, Lsm1, Lsm10, Lsm11, Lsm12, Lsm14a, Lsm14b, Lsm2, Lsm3, Lsm4, Lsm5, Lsm6, Lsm7, Lsm8, Lsmem1, Lsp1, Lsr, Lss, Lta, Lta4h,
Ltb4r2, Ltbp1, Ltbp2, Ltbp4, Ltbr, Ltn1, LTO1, Ltv1, Luc7l, Luc7l2, Luc7l3, Lurap1, Luzp1, Luzp2, Lxn, Ly6e, Ly6g5b, Ly6g6c, Ly6g6d, Ly6g6e, Ly6k, Ly75, Ly96, Lyar, Lyl1,
Lynx1, Lypd4, Lypd6, Lypd8, Lypla1, Lypla2, Lyplal1, Lyrm1, Lyrm2, Lyrm4, Lyrm7, Lyrm9, Lyset, Lysmd1, Lysmd2, Lysmd3, Lysmd4, Lyst, Lyzl4, Lyzl6, Lzic, Lztfl1, Lztr1, Lzts1, Lzts2,
Lzts3, M1ap, M6pr, Mab21l3, Macf1, Macir, Maco1, Macrod1, Macrod2, Macroh2a1, Mad1l1, Mad2l1, Mad2l1bp, Mad2l2, Madcam1, Madd, Maea, Mael, Maf, Maf1, Mafa, Mafb, Maff, Mafg, Mafk,
Mageb16, Mageb3, Maged1, Maged2, Magee1, Mageh1, Magel2, Magi1, Magi2, Magi3, Magoh, Magohb, Magt1, Maip1, Majin, Mak, Mak16, Mal, Mal2, Malsu1, Mamdc4, Maml1, Maml2, Maml3, Mamstr,
Man1a, Man1a2, Man1b1, Man1c1, Man2a1, Man2a2, Man2b1, Man2b2, Man2c1, Manba, Manbal, Manea, Maneal, Manf, Mansc1, Maoa, Maob, Map10, Map1a, Map1b, Map1lc3a, Map1lc3b, Map1s, Map2, Map2k1,
Map2k2, Map2k3, Map2k5, Map2k6, Map2k7, Map3k1, Map3k10, Map3k11, Map3k12, Map3k14, Map3k15, Map3k2, Map3k20, Map3k21, Map3k3, Map3k4, Map3k5, Map3k6, Map3k7, Map3k8, Map3k9, Map4, Map4k1, Map4k2, Map4k3,
Map4k4, Map4k5, Map7, Map7d1, Map9, Mapda, Mapk1, Mapk10, Mapk11, Mapk12, Mapk13, Mapk14, Mapk15, Mapk1ip1, Mapk1ip1l, Mapk3, Mapk4, Mapk6, Mapk7, Mapk8, Mapk8ip1, Mapk8ip2, Mapk8ip3, Mapk9, Mapkap1,
Mapkapk2, Mapkapk3, Mapkapk5, Mapkbp1, Mapre1, Mapre2, Mapre3, Mapt, Marchf1, Marchf10, Marchf11, Marchf2, Marchf3, Marchf4, Marchf5, Marchf6, Marchf7, Marchf8, Marcks, Marf1, Mark1, Mark2, Mark3, Mark4, Mars1,
Mars2, Marveld1, Marveld2, Marveld3, Maskbp3, Mast1, Mast2, Mast3, Mast4, Mastl, Mat2a, Mat2b, Matcap1, Matk, Matn1, Matn2, Matn3, Matn4, Matr3, Mau2, Mavs, Max, Mb, Mb21d2, Mbd2,
Mbd3, Mbd4, Mbd5, Mbd6, Mbip, Mblac1, Mblac2, Mbnl1, Mbnl2, Mboat1, Mboat2, Mboat7, Mbtd1, Mbtps1, Mbtps2, Mc1r, Mc3r, Mc4r, Mc5r, Mcam, Mcat, Mcc, Mccc1, Mccc2, Mcee,
Mcf2, Mcf2l, Mcfd2, Mchr1, Mcidas, Mcl1, Mcm10, Mcm2, Mcm3, Mcm3ap, Mcm4, Mcm6, Mcm7, Mcm8, Mcmbp, Mcmdc2, Mcoln1, Mcoln2, Mcph1, Mcrip1, Mcrip2, Mcrs1, Mctp1, Mctp2, Mcts1,
Mcts2, Mcu, Mcub, Mcur1, Mdc1, Mdfi, Mdfic, Mdga1, Mdh1, Mdh1b, Mdh2, Mdk, Mdm2, Mdm4, Mdn1, Mdp1, Me1, Me2, Me3, Mea1, Meaf6, Meak7, Mecom, Mecp2, Mecr,
Med1, Med10, Med12, Med12l, Med13, Med13l, Med14, Med15, Med16, Med17, Med18, Med19, Med20, Med21, Med22, Med24, Med25, Med26, Med27, Med28, Med29, Med30, Med31, Med4, Med6,
Med7, Med8, Med9, Mef2a, Mef2b, Mef2c, Mef2d, Megf10, Megf11, Megf6, Megf8, Megf9, Mei1, Mei4, Meig1, Meiob, Meioc, Meiosin, Meis1, Meis2, Meis3, Meltf, Memo1, Men1, Meox1,
Meox2, Mepce, Mertk, Mesd, Mest, Met, Metap1, Metap1d, Metap2, Metrnl, Mettl1, Mettl13, Mettl14, Mettl15, Mettl16, Mettl17, Mettl18, Mettl2, Mettl21a, Mettl22, Mettl23, Mettl24, Mettl25, Mettl25b, Mettl26,
Mettl27, Mettl28, Mettl3, Mettl4, Mettl5, Mettl6, Mettl8, Mettl9, Mex3a, Mex3b, Mex3c, Mex3d, Mfap1a, Mfap1b, Mfap2, Mfap3, Mfap3l, Mfap5, Mff, Mfge8, Mfhas1, Mfn1, Mfn2, Mfng, Mfsd1,
Mfsd11, Mfsd12, Mfsd2a, Mfsd2b, Mfsd6l, Mfsd8, Mga, Mgarp, Mgat1, Mgat2, Mgat3, Mgat4b, Mgat4c, Mgat4e, Mgat5, Mgat5b, Mgll, Mgme1, Mgmt, Mgrn1, Mgst1, Mgst2, Mgst3, Mia2, Mia3
